Organism: Arabidopsis thaliana
Source: Gene Ontology annotations
Aspect: biological process
Evidence codes: IEA electronic annotation; IMP mutant phenotype

Genes annotated directly (2):
- RPK2 (receptor-like protein kinase 2): involved in, IMP PMID:18158146; IEA
- RPK1 (receptor-like protein kinase 1): involved in, IMP PMID:18158146; IEA

Further genes annotated to more specific terms (27):
HB-8 SUB CLE44 CUC1 OBE2 AT1G08590 HBT VCS AT4G28650 PHB WOX14 ACC1 OBE1 TPR1 ALE2 CLE41 PHV CVP2 AGO10 DCP2 PXY AT3G15380 TPL CUC2 HCA2
RFC3 WOX4

GO term: embryonic meristem development
The process whose specific outcome is the progression of the embryonic meristem over time, from its formation to the mature structure.
Identifier: GO:0048508
Parent terms: is a developmental process involved in reproduction; is a meristem development; part of embryo development ending in seed dormancy
Child terms with annotated genes: primary meristem tissue development (11); root meristem specification (6); primary shoot apical meristem specification (12)
